Organism: Danio rerio
Source: Alliance of Genome Resources disease annotations
Evidence codes: IEA electronic annotation

Associated genes (1):
- gata4 (GATA binding protein 4): implicated via orthology, IEA based on GATA4 (Hsa), Gata4 (Mmu)

Disease: atrial heart septal defect 2
An atrial heart septal defect type 2 that has material basis in heterozygous mutation in the GATA4 gene on chromosome 8p23.
Identifier: DOID:0110107
Synonyms: ASD2; Atrial Septal Defect 2
Parent terms: is a autosomal dominant disease; is a atrial heart septal defect
